GO term: negative regulation of cell adhesion mediated by integrin
Species: Macaca mulatta
Database: Gene Ontology annotations
Description: Any process that stops, prevents, or reduces the frequency, rate, or extent of cell adhesion mediated by integrin.
Identifier: GO:0033629
Synonyms: negative regulation of cell adhesion mediated by integrin complex
Parent terms: is a negative regulation of cell adhesion; is a regulation of cell adhesion mediated by integrin
Regulates: negatively regulates cell adhesion mediated by integrin
Child terms with annotated genes: negative regulation of cell-cell adhesion mediated by integrin (2)
Aspect: biological process
Evidence codes: IEA electronic annotation

Genes annotated directly: involved in, IEA (8):
- ACER2 (alkaline ceramidase 2)
- CYP1B1 (cytochrome P450 family 1 subfamily B member 1)
- EFNA1 (ephrin A1)
- EPHA2 (EPH receptor A2)
- HRG (histidine rich glycoprotein)
- JAM3 (junctional adhesion molecule 3)
- PTPN11 (protein tyrosine phosphatase non-receptor type 11)
- SERPINE1 (serpin family E member 1)

Further genes annotated to more specific terms (2):
- SWAP70 (switching B cell complex subunit SWAP70)
- WNK1 (WNK lysine deficient protein kinase 1)
